Cell type: Striatal, Brain
Species: Mus musculus
Database: singleCellBase
Papers: Molecular atlas of the adult mouse brain
Tissue: Brain

Markers, PMID 32637622 (1):
Gpr88
